Phenotype: EMG: positive sharp waves
Species: Homo sapiens
Database: Human Phenotype Ontology gene annotations
Description: These are spontaneous firing action potentials stimulated by needle movement of an injured muscle fiber. There is propagation to, but not past, the needle tip. This inhibits the display of the negative deflection of the waveform.
Identifier: HP:0030007
Parent terms: is a EMG: axonal abnormality

Genes with this phenotype in their diseases (10):
- ANXA11 (annexin A11): inclusion body myopathy and brain white matter abnormalities (OMIM:619733, 4/11)
- DNM2 (dynamin 2): autosomal dominant centronuclear myopathy (OMIM:160150, 1/1)
- ELFN1 (extracellular leucine rich repeat and fibronectin type III domain containing 1): Dursun-Ozgul neurodevelopmental syndrome (OMIM:621344, 2/2)
- GNE (glucosamine (UDP-N-acetyl)-2-epimerase/N-acetylmannosamine kinase): GNE myopathy (ORPHA:602, frequent)
- MTMR14 (myotubularin related protein 14): autosomal dominant centronuclear myopathy (OMIM:160150, 1/1)
- NR4A2 (nuclear receptor subfamily 4 group A member 2): intellectual developmental disorder with language impairment and early-onset DOPA-responsive dystonia-parkinsonism (OMIM:619911, 1/1)
- OPTN (optineurin): amyotrophic lateral sclerosis type 12 (OMIM:613435, 1/1)
- SETX (senataxin): amyotrophic lateral sclerosis type 4 (OMIM:602433)
- SGCG (sarcoglycan gamma): Gamma-sarcoglycan-related limb-girdle muscular dystrophy R5 (ORPHA:353, frequent)
- TFG (trafficking from ER to golgi regulator): Hereditary motor and sensory neuropathy, Okinawa type (ORPHA:90117, frequent)
